Organism: Drosophila melanogaster
Source: FlyEnrichr library KEGG 2019
Set type: genes taking part in a curated pathway

Genes (65):
- Rae1 (Rae1)
- moi (modigliani)
- eEF1alpha2 (eukaryotic translation elongation factor 1 alpha 2)
- Paip1 (Poly(A) binding protein interacting protein 1)
- eIF5B (eukaryotic translation initiation factor 5B)
- Gp210 (Glycoprotein 210 kDa)
- Pnn (Pinin)
- eIF3d2 (eukaryotic translation initiation factor 3 subunit d2)
- Srrm1 (Serine-arginine repetitive matrix 1)
- eIF4E6 (eukaryotic translation initiation factor 4E6)
- Mgtor (Megator)
- Rpp21 (Ribonuclease P/MRP subunit p21)
- tho2 (tho2)
- Ranbp21 (Ranbp21)
- CG2100 (uncharacterized protein)
- RanGAP (Ran GTPase activating protein)
- CG43069 (uncharacterized protein)
- eIF4E4 (eukaryotic translation initiation factor 4E4)
- eIF3d1 (eukaryotic translation initiation factor 3 subunit d1)
- eIF4E7 (eukaryotic translation initiation factor 4E7)
- Sumo (Small ubiquitin like modifier)
- Phax (Phosphorylated adaptor for RNA export)
- Rpp20 (Ribonuclease P protein subunit p20)
- CG13137 (uncharacterized protein)
- Nup93-2 (Nucleoporin 93kD-2)
- csul (capsuleen)
- icln (icln)
- eIF2Bdelta (eukaryotic translation initiation factor 2B subunit delta)
- eIF2alpha (eukaryotic translation initiation factor 2 subunit alpha)
- NAT1 (NAT1)
- Nup43 (Nucleoporin 43kD)
- CG34334 (uncharacterized protein)
- Nxf3 (Nuclear export factor 3)
- Gem2 (Gemin 2)
- Bin1 (Bicoid interacting protein 1)
- Ref1 (RNA and export factor binding protein 1)
- Tgs1 (Trimethylguanosine synthase 1)
- Nup154 (Nucleoporin 154kD)
- CG18789 (uncharacterized protein)
- Cbp20 (cap binding protein 20)
- Ref2 (RNA and export factor binding protein 2)
- CG7483 (uncharacterized protein)
- Nup37 (Nucleoporin 37kD)
- CG18787 (uncharacterized protein)
- sbr (small bristles)
- CG42304 (uncharacterized protein)
- Smn (survival motor neuron)
- Nup153 (Nucleoporin 153kD)
- snRNA:U2:34ABa (small nuclear RNA U2 at 34AB a)
- RnpS1 (RNA-binding protein S1)
- eIF4E3 (eukaryotic translation initiation factor 4E3)
- eIF4E5 (eukaryotic translation initiation factor 4E5)
- Rpp25 (Ribonuclease P/MRP subunit p25)
- Pop5 (POP5 ribonuclease P/MRP subunit)
- snRNA:U2:34ABb (small nuclear RNA U2 at 34AB b)
- snRNA:U2:34ABc (small nuclear RNA U2 at 34AB c)
- Nup50 (Nucleoporin 50kD)
- eEF1alpha1 (eukaryotic translation elongation factor 1 alpha 1)
- Snup (Snurportin)
- Nup214 (Nucleoporin 214kD)
- eIF4E1 (eukaryotic translation initiation factor 4E1)
- Ran (Ran)
- Gem3 (Gemin 3)
- Nup93-1 (Nucleoporin 93kD-1)
- tex (tex)

Gene list: RNA transport
